Organism: Homo sapiens
Source: Harmonizome dataset MiRTarBase microRNA Targets
Set type: microRNA
Association: target gene-microRNA associations from low-throughput or high-throughput microRNA targeting studies
Measurement: association by data aggregation

Genes (21):
- ABCE1 (ATP binding cassette subfamily E member 1)
- ABL1 (ABL proto-oncogene 1, non-receptor tyrosine kinase)
- BCL2L2 (BCL2 like 2)
- BIRC5 (baculoviral IAP repeat containing 5)
- CBLL1 (Cbl proto-oncogene like 1)
- CDK6 (cyclin dependent kinase 6)
- CREB1 (cAMP responsive element binding protein 1)
- E2F3 (E2F transcription factor 3)
- EDNRA (endothelin receptor type A)
- EYA4 (EYA transcriptional coactivator and phosphatase 4)
- GDAP1 (ganglioside induced differentiation associated protein 1)
- IL24 (interleukin 24)
- MYD88 (MYD88 innate immune signal transduction adaptor)
- PPM1D (protein phosphatase, Mg2+/Mn2+ dependent 1D)
- SNAI2 (snail family transcriptional repressor 2)
- SOCS3 (suppressor of cytokine signaling 3)
- SOCS6 (suppressor of cytokine signaling 6)
- TJP2 (tight junction protein 2)
- TNF (tumor necrosis factor)
- TP63 (tumor protein p63)
- ZNF148 (zinc finger protein 148)

Gene set: hsa-miR-203a
microRNA 203a. microRNAs (miRNAs) are short (20-24 nt) non-coding RNAs that are involved in post-transcriptional regulation of gene expression in multicellular organisms by affecting both the stability and translation of mRNAs. miRNAs are transcribed by RNA polymerase II as part of capped and polyadenylated primary transcripts (pri-miRNAs) that can be either protein-coding or non-coding. The primary transcript is cleaved by the Drosha ribonuclease III enzyme to produce an approximately 70-nt stem-loop precursor miRNA (pre-miRNA), which is further cleaved by the cytoplasmic Dicer ribonuclease to generate the mature miRNA and antisense miRNA star (miRNA*) products. The mature miRNA is incorporated into a RNA-induced silencing complex (RISC), which recognizes target mRNAs through imperfect base pairing with the miRNA and most commonly results in translational inhibition or destabilization of the target mRNA. The RefSeq represents the predicted microRNA stem-loop. [provided by RefSeq, Sep 2009] (NCBI Entrez Gene Database, 406986)
Link: http://mirtarbase.mbc.nctu.edu.tw/php/detail.php?mirtid=MIRT006496
